Term: ICD10:Q90
Species: Homo sapiens
Database: DISEASES (Jensen lab), knowledge channel; confidence from 1 to 5

Genes annotated directly (1):
- ABCA3 (ATP binding cassette subfamily A member 3): confidence 5, MedlinePlus

Genes annotated directly: confidence 3, AmyCo (6):
APOE, APP, C1QA, C1QB, C1QC, CST3
